Zinc finger, CCCH-type
Saccharomyces cerevisiae, YeastEnrichr library InterPro Domains 2019

Set type: genes whose proteins contain a domain or belong to a family

Genes (10):
- CWC2 (active spliceosome conformation promoter CWC2)
- PAN3 (PAN-complex poly(A)-binding subunit PAN3)
- CWC24 (U2-type spliceosomal complex subunit CWC24)
- DUS3 (tRNA dihydrouridine synthase DUS3)
- TMA46 (translation machinery-associated protein TMA46)
- TIS11 (Tis11p)
- LEE1 (Lee1p)
- CTH1 (putative mRNA-binding protein CTH1)
- MOT2 (CCR4-NOT core ubiquitin-protein ligase subunit MOT2)
- YTH1 (cleavage polyadenylation factor RNA-binding subunit YTH1)
